# G-protein coupled acetylcholine receptor activity (GO:0016907)

Organism: Danio rerio
Source: FishEnrichr library GO Molecular Function 2018
Set type: genes annotated to a Gene Ontology molecular function

Genes (10):
- si:ch73-151m17
- chrm1a (cholinergic receptor, muscarinic 1a)
- chrm3a (cholinergic receptor, muscarinic 3a)
- chrm3b (cholinergic receptor, muscarinic 3b)
- chrm1b (cholinergic receptor, muscarinic 1b)
- chrm5b (cholinergic receptor, muscarinic 5b)
- chrm2b (cholinergic receptor, muscarinic 2b)
- chrm2a (cholinergic receptor, muscarinic 2a)
- chrm5a (cholinergic receptor, muscarinic 5a)
- chrm4a (cholinergic receptor, muscarinic 4a)
